Relations of Homo sapiens OR7D4 in curated interaction databases, through Pathway Commons

OR7D4 interacts with SLC10A6 (IntAct/BioGRID) [PMID 32296183]; TRARG1 (BioGRID) [PMID 32296183]; UBQLN2 (IntAct/BioGRID) [PMID 32296183].